Organism: Mus musculus
Source: CellMarker 2.0
Tissue: Cerebellum
Condition: normal

Marker genes (1):
- Neurod2 (neurogenic differentiation 2): experiment (PMID 30811995)

Cell type: Cerebellar cell, Cerebellum
Papers: Cell-Type-Specific Gene Expression Profiling in Adult Mouse Brain Reveals Normal and Disease-State Signatures. Cell reports 2019 (PMID 30811995)
